membrane protein proteolysis
Sus scrofa, Gene Ontology annotations

The proteolytic cleavage of a transmembrane protein leading to the release of its intracellular or ecto-domains.

Identifier: GO:0033619
Parent terms: is a proteolysis
Child terms with annotated genes: membrane protein ectodomain proteolysis (17); membrane protein intracellular domain proteolysis (9)
Aspect: biological process
Evidence codes: IBA biological aspect of ancestor; IEA electronic annotation; ISS sequence or structural similarity

Genes annotated directly (6):
- CTSH (cathepsin H): involved in, ISS; IEA
- HM13 (histocompatibility minor 13): involved in, IBA; IEA
- SPPL2A (signal peptide peptidase like 2A): involved in, IBA; IEA
- SPPL2B (signal peptide peptidase like 2B): involved in, IBA
- SPPL2C (signal peptide peptidase like 2C): involved in, IBA
- SPPL3 (signal peptide peptidase like 3): involved in, IBA; IEA

Genes annotated directly: involved in, IEA (7):
CLPP NAPSA RET PARL RHBDD1 AFG3L2 TMPRSS6

Further genes annotated to more specific terms (18):
A0A287AQB5, ADAM10, ADAM17, ADAM19, ADAM9, APH1A, BACE1, BACE2, ERAP1, MBTPS1, MYH9, NCSTN, PRKCQ, PRTN3, PSEN1, PSEN2, PSENEN, TGFB1
